# chromatin assembly or disassembly (GO:0006333)

Organism: Drosophila melanogaster
Source: FlyEnrichr library GO Biological Process 2018
Set type: genes annotated to a Gene Ontology biological process

Genes (31):
- Acf (ATP-dependent chromatin assembly factor large subunit)
- Caf1-55 (Chromatin assembly factor 1, p55 subunit)
- Chd3 (Chd3)
- dre4 (dre4)
- fs(1)Ya (female sterile (1) Young arrest)
- His2B:CG17949 (histone H2B)
- His2B:CG33868 (histone H2B)
- His2B:CG33870 (histone H2B)
- His2B:CG33872 (histone H2B)
- His2B:CG33874 (histone H2B)
- His2B:CG33876 (histone H2B)
- His2B:CG33878 (histone H2B)
- His2B:CG33880 (histone H2B)
- His2B:CG33882 (histone H2B)
- His2B:CG33884 (histone H2B)
- His2B:CG33886 (histone H2B)
- His2B:CG33888 (histone H2B)
- His2B:CG33890 (histone H2B)
- His2B:CG33892 (histone H2B)
- His2B:CG33894 (histone H2B)
- His2B:CG33896 (histone H2B)
- His2B:CG33898 (histone H2B)
- His2B:CG33900 (histone H2B)
- His2B:CG33902 (histone H2B)
- His2B:CG33904 (histone H2B)
- His2B:CG33906 (histone H2B)
- His2B:CG33908 (histone H2B)
- His2B:CG33910 (histone H2B)
- Iswi (Imitation SWI)
- SuUR (Suppressor of Under-Replication)
- Trl (Trithorax-like)
